Disease: mitochondrial trifunctional protein deficiency 1
Species: Homo sapiens
Database: Rat Genome Database disease ontology annotations
Description: A mitochondrial trifunctional protein deficiency that has material basis in homozygous or compound heterozygous mutation in the HADHA gene, the alpha subunit of the mitochondrial trifunctional protein, on chromosome 2p23.3.The mutation affects enzyme activity due to a deficiency in all three catalytic activities of the mitochondrial trifunctional protein.
Identifier: DOID:0070619
Synonyms: MTPD1; trifunctional protein deficiency, type 1
Parent terms: is a mitochondrial trifunctional protein deficiency
Evidence codes: IAGP association of genotype and phenotype

Genes annotated directly (2):
- HADHB (hydroxyacyl-CoA dehydrogenase trifunctional multienzyme complex subunit beta): IAGP from ClinVar; IAGP from ClinVar PMID:12754706; IAGP from ClinVar PMID:16423905; 6 more
- HADHA (hydroxyacyl-CoA dehydrogenase trifunctional multienzyme complex subunit alpha): IAGP from OMIM; IAGP from ClinVar PMID:10352164; IAGP from ClinVar PMID:19433283; 3 more
